# TCR signalosome assembly

Organism: Homo sapiens
Source: Gene Ontology annotations
Aspect: biological process
Evidence codes: IBA biological aspect of ancestor

The aggregation, arrangement and bonding together of a set of components to form a TCR signalosome.

Genes annotated directly (1):
- TESPA1 (thymocyte expressed, positive selection associated 1): involved in, IBA

Identifier: GO:0036399
Synonyms: LAT signalosome assembly; linker for activation of T cells signalosome assembly
Parent terms: is a protein-containing complex assembly
